darkened coat color
Mus musculus (genes given as human orthologs), Harmonizome dataset MPO Gene-Phenotype Associations

amount and distribution of yellow pigment (phaeomelanin) relative to black or brown pigment (eumelanin) is decreased when compared to wild-type agouti (Mammalian Phenotype Ontology, MP_0005409)

Link: http://www.informatics.jax.org/searches/Phat.cgi?id=MP:0005409
Set type: phenotype
Association: gene-phenotype associations from phenotyping studies of knockout mice
Measurement: association by various assays depending on phenotype

Genes (16):
GNA11, EDAR, ASIP, CBL, SOX18, MGRN1, TP53, DRD2, PEPD, OCA2, ATRN, GNAQ, TMEM79, MITF, MC1R, CUX1
